# 5-formyltetrahydrofolate cyclo-ligase activity

Organism: Candidozyma auris
Source: Gene Ontology annotations
Aspect: molecular function
Evidence codes: IEA electronic annotation

Catalysis of the reaction: 5-formyltetrahydrofolate + ATP = 5,10-methenyltetrahydrofolate + ADP + H+ + phosphate.

Genes annotated directly (1):
- CJI97_000496: enables, IEA

Identifier: GO:0030272
Parent terms: is a cyclo-ligase activity
